Gene set: aorta smooth muscle cell line
Species: Homo sapiens
Database: Harmonizome dataset TISSUES Text-mining Tissue Protein Expression Evidence Scores
Set type: tissue
Association: protein-tissue associations from automated text-mining of biomedical literature
Measurement: association by text-mining

Genes (278):
TRPC6, KCNQ5, ITPR1, TAGLN, PGM5, EDNRA, GJA5, ITPR3, GJA1, UCN, NOX1, EDN1, MAPK14, AVP, TRPC1, AFAP1, AFAP1L1, TRPC4, AFAP1L2, CTTN, TRPC5, CALM3, CALM2, CALM1, PSMC6,
AKT1, NPR2, SRF, MYLK, PTGFR, SRC, JUN, KCNQ4, GJA4, MYH11, SLC9B2, MOSPD3, ADCY2, TRPC3, MYOCD, STIM2, CRHR2, DNAH8, P4HA1, P4HA2, CRHR1, HOXA6, XPNPEP3, HOXA4, EDN3,
MAP3K9, SELENOT, VCL, SKI, PDGFB, RBPJ, CDK2, CAV1, FOS, DGKE, FANCL, NOTCH3, S100A11, PURB, TH, XPNPEP2, ARHGAP35, CRH, NPPA, NPPC, ORAI2, CTNNBIP1, NOTCH4, ACTB, NDRG4,
SARDH, GUCY2C, NPR1, UCN3, GRK4, ZYX, ACTG1, SVIL, INS, C12orf57, GSS, CNN1, MTX1, CPA2, KNG1, DECR1, CDX1, MYEF2, UTRN, SUPT20H, RHOB, EDN2, CIB1, MAPK8, RYR1,
INSR, IGF1, CDX4, PLD2, PLA2G1B, TPM1, PNPLA2, ORAI3, RPS6KB1, HOXD9, NOX4, GSTA3, GSTA4, GSTA2, DGKZ, HEY1, GSTA1, STC2, USF2, MTOR, TPM4, CDK4, PPP1R12A, MMP9, MMP2,
S100A6, CA4, CAV2, HSPH1, RALB, SLC36A1, TACC3, MYH10, ERP29, CNGA2, JAG1, AKR1B1, DGKA, HOXA9, AGTR1, MYO1C, CALD1, FKBP1A, RALGDS, MAPK3, BCAT1, GLB1, ATP5PF, CCND1, ANGPTL6,
GJC1, MMEL1, CREG1, STIM1, ATP2C1, SPP1, CDC42, AASDHPPT, PLOD2, MS4A1, IFITM3, GIT1, SLC25A16, CREB1, GATA6, FHL1, ATF1, GNAQ, CASP3, GRB2, RNASEH2A, GSTP1, ELN, KAT5, GNB1,
SORL1, TRAF2, GRP, ELL, PFKM, DRD3, MAPK1, PCNA, TRPM4, CACNA1H, ADRA2B, VASP, GRAP2, MMP10, IGBP1, NTS, CPM, C19orf48P, MME, S100A4, PI3, PTGS2, GMNN, NR3C2, SOD2,
HCN2, OLR1, RB1, DRD2, PDS5B, ARAF, NDUFB9, CAMKK2, ACD, SCNN1B, HOXA5, IGKV1-17, KCNJ11, DBH, MEIS1, IFITM2, CLCN3, ASNS, ABCC3, SCNN1G, ASIC1, ARF1, RPS6, AOC3, MVP,
SGPL1, KCNJ12, UCN2, PTGDR, P4HTM, BCKDHB, NEXN, RGS2, AFDN, CACNA1G, HBEGF, CSNK2A1, PLOD1, S100A10, NPEPPS, KCNJ8, HOXA10, APOD, HEY2, MBTPS1, RNASEL, NAGA, PRKG1, PBX1, PRKD1,
ARHGAP1, HDAC5, RYR3, CLCA4, ARRB2, SMAD3, ACTA2, PTH1R, ANXA6, NKX2-5, RFC2, ANXA7, PRKAR1A, SERPIND1, KEL, DAD1, PGF, TACR1, AKT3, PHB1, NHERF1, XPNPEP1, TACR3, SCN5A, PTK2B,
TPM2, CLCA2, LAMP2
